# NFATC1 (nuclear factor of activated T cells 1)

Organism: Homo sapiens
Source: ChEA3 tissue library, upper GI
Content: genes co-expressed with the factor in samples of this tissue

Co-expressed genes (300):
RP11-417J1.3, LAG3, RPS23P7, TPRX1, CASQ2, AC068522.4, RP11-357G3.2, CSRNP1, AC017078.1, SLCO1B7, RP11-57C19.6, RPL7P17, CYP51A1P2, C1QTNF8, HAS1, LRRC37A12P, CTB-2L9.1, VN1R31P, CALHM3, RP4-612B15.2, ATP10A, FCF1P7, RPL17P45, RP4-791K14.2, KCND3,
HS3ST3B1, CALHM2, CTD-2290C23.1, HNRNPKP4, RPL10AP1, POU2AF2, TMEM52, ZNF676, NCALD, RP11-217O12.1, FGF19, RP13-93L13.2, ARID5A, AC073072.7, AP000705.8, RPL5P31, AC004057.1, MARCHF6, CTC-308K20.4, TBKBP1, RP11-57B24.2, SYP, RP11-713C19.2, RP11-115N12.1, SPAM1,
RP11-1396O13.1, ZFP36, KLLN, NFKBIB, INTS6, FRG1EP, PPP1R14BP3, MAPK4, RP11-359H18.2, RP11-640N20.6, SELENOK, RPL7P37, AF196972.3, S100A1, AC104389.2, PLAC1, GAPDHP74, UBQLNL, ZNF815P, HSPD1P1, RP11-75A9.1, RP6-22P16.1, PPP1R14B, TMEM132E, RP3-455H14.1,
RP11-696L21.2, RPS26P56, LMO3, NABP1, RP11-681L4.2, IER2, CTD-3092A11.3, NACAP7, CTA-313A17.2, HMGB1P19, RP4-668E10.3, ANAPC10P1, CCDC85A, GMFB, RP11-210H10__A.1, IRF2BPL, SENP7, LRTM1, MEIOSIN, FCGR1BP, CTD-2224J9.8, CCDC3, CLDN11, GRIN2C, DHRS4L1,
CTB-159G17.3, MC4R, RPL11P5, RP11-79L9.2, MAFF, AC092798.2, CTD-2110K23.1, AL355480.3, CHRNA10, VN1R46P, OR6C66P, MGP, ARHGAP36, NDUFB9P2, NAPSA, FNIP2, ACSS3, KLHL30, PPIAP2, TXNP6, ARMC10P1, RP11-775L16.1, RPS3AP46, RPL7P3, PRKG2,
CTBP2P5, PRH2, BAP1, CCIN, PAN3, MAP3K3, HMGN2P15, FCGR3B, ENTHD1, RP11-259P15.1, RP11-382J24.2, BCL3, CCL20, VIM2P, NKAIN3, RP11-506B6.5, MC5R, ZBTB6, RPS26P8, HAPLN3, CTD-2207L17.1, ADRB1, RGL1, SETD4, PRSS37,
EOMES, BRME1, RP11-64C12.7, CGB7, RP1-313L4.4, USP27X, RP11-2C24.5, KXD1, RP11-367H5.8, TIGD1, KRT8P2, RP13-228J13.8, SRSF6, BCO1, HEPACAM, RP11-299J3.6, RP11-109N23.5, TMTC1, SIX1, DNAJA1, AL138706.1, RPS29P12, ZIM2, CGB2, REC114,
FRG2JP, MYO1C, CACNA2D4, TMEM42, MAF1, ESRRB, NFIC, BTBD7P1, RP11-572P18.2, HTATSF1P1, TBC1D1, ZSWIM1, RPL13AP, RP11-557C9.1, ULBP1, ISM1, TBC1D3P5, HNRNPCP4, MTND5P7, RP11-115A14.1, RP11-767C6.1, ACVR2B, HEATR9, KB-1517D11.2, RP5-1099C19.2,
KLHL34, ABBA01000934.1, JADE1, PYDC1, FTLP1, BOLA3P1, RNF38, RP11-561N12.2, RAB12, STAG2, MCEMP1, AP000350.10, RP3-412A9.12, RP11-154D6.2, RP11-347C12.9, ITGA11, RALGAPA1, NKX3-1, DDX53, EYA1, IGBP1P4, MTND1P22, HS3ST1, KBTBD3, AC114814.2,
MGAT2P1, PA2G4P1, VWC2L, RPL23AP26, AC016772.4, DPPA4, PSG2, AC090505.5, RP1-81D8.4, BZW1, CTD-2045M21.1, MSX1, INTS15, ANKMY1, AC005740.4, SUFU, RP11-1109M24.14, PPARA, VN1R34P, PKDCC, HMGB1P32, EIF3LP3, MED15P7, CHAC2, USF1,
COP1, OR52N5, COL8A1, TRAM2, IRAG1, FABP4, RP11-656G20.1, MTHFSD, RP11-467J12.2, SERBP1P1, RP11-324H7.1, GOLGA6D, RP11-586E1.1, ACVR2A, CALM1P2, HMGN1P14, SLC16A14P1, BCL11A, JUNB, OR7E22P, HTRA1, GPM6A, DEFA4, CCDC34P1, GJE1,
ZBTB20, HSPE1P16, RP11-115D7.3, MTND5P32, RP11-22C8.1, RP11-216M21.4, RP11-526D8.7, SPTY2D1, OR2AH1P, RP1-172I22.1, CTB-60B18.22, NPM1P28, RP11-810P12.1, RP11-417N10.3, ADAM30, OVOS2P, RPL32P28, RNF180, TGIF2LX, KCNK9, CLASP1, NSUN6, SYT6, DPPA3P2, EIF5A2
